Organism: Homo sapiens
Source: GenCC gene-disease validity submissions

Genes (1):
- GCH1 (GTP cyclohydrolase 1): strong (autosomal recessive, Genomics England PanelApp); strong (autosomal recessive, Labcorp Genetics (formerly Invitae)) PMID:9667588 PMID:19332422; supportive (autosomal recessive, Orphanet); definitive (autosomal recessive, G2P) PMID:7730309 PMID:9667588

Disease: GTP cyclohydrolase I deficiency with hyperphenylalaninemia
Identifier: MONDO:0100186
